Organism: Homo sapiens
Source: Harmonizome dataset HuGE Navigator Gene-Phenotype Associations
Set type: phenotype
Association: gene-phenotype associations by automated GWAS curation
Measurement: genetic association by text-mining

Genes (12):
- ADH1B (alcohol dehydrogenase 1B (class I), beta polypeptide)
- AHR (aryl hydrocarbon receptor)
- MTR (5-methyltetrahydrofolate-homocysteine methyltransferase)
- MTRR (5-methyltetrahydrofolate-homocysteine methyltransferase reductase)
- WT1 (WT1 transcription factor)
- PAX6 (paired box 6)
- CFTR (CF transmembrane conductance regulator)
- CYP2E1 (cytochrome P450 family 2 subfamily E member 1)
- COMT (catechol-O-methyltransferase)
- AGTR2 (angiotensin II receptor type 2)
- CBS (cystathionine beta-synthase)
- MTHFR (methylenetetrahydrofolate reductase)

Gene list: Abnormalities
